Organism: Danio rerio
Source: Alliance of Genome Resources disease annotations
Evidence codes: IEA electronic annotation

Associated genes (1):
- vps37a (VPS37A subunit of ESCRT-I): implicated via orthology, IEA based on VPS37A (Hsa)

Disease: hereditary spastic paraplegia 53
A hereditary spastic paraplegia that has material basis in mutation in the VPS37A gene on chromosome 8p22.
Identifier: DOID:0110805
Synonyms: autosomal recessive spastic paraplegia 53; autosomal recessive spastic paraplegia type 53; SPG53
Parent terms: is a autosomal recessive disease; is a hereditary spastic paraplegia
